Organism: Homo sapiens
Source: Probes & Drugs

Targets (14):
- ALDH1A1 (aldehyde dehydrogenase 1 family member A1): biochemical pActivity 4.55
- CASP1 (caspase 1): biochemical pActivity 5.4
- CASP7 (caspase 7): biochemical pActivity 5.3
- FFP: biochemical pActivity 4.25
- GLA (galactosidase alpha): biochemical pActivity 4.8
- HPGD (15-hydroxyprostaglandin dehydrogenase): biochemical pActivity 4.7
- HTT (huntingtin): biochemical pActivity 4.7
- KDM4E (lysine demethylase 4E): biochemical pActivity 4.5
- LMNA (lamin A/C): biochemical pActivity 4.9
- MAPT (microtubule associated protein tau): biochemical pActivity 4.85
- NPSR1 (neuropeptide S receptor 1): biochemical pActivity 5.2
- POLB (DNA polymerase beta): biochemical pActivity 4.7
- TGR: biochemical pActivity 4.35
- TSHR (thyroid stimulating hormone receptor): biochemical pActivity 6.1

Compound: WAY-298207
